normal protein localization during meiosis
Schizosaccharomyces pombe, PomBase single-locus phenotype annotations

A cell phenotype in which the localization of a protein in a cell is normal (i.e. indistinguishable from wild type) during the first or second meiotic nuclear division.

Identifier: FYPO:0003790
Synonyms: normal protein localisation during meiosis; normal protein localization during meiotic nuclear division
Parent terms: is a normal protein localization during meiotic cell cycle
Child terms with annotated genes: normal protein localization to meiotic spindle pole body (22); normal protein localization to kinetochore during meiosis I (6); normal protein localization to linear element (4); normal protein localization to centromere during meiotic prophase II (2); normal protein localization to cell cortex during meiotic prophase I (2); normal protein localization to Mei2 nuclear dot (1); normal protein localization to nuclear exosome focus during meiosis (1)

Genes whose perturbation gives this phenotype (6):
- dhc1 (dynein heavy chain, minus-end directed microtubule motor Dhc1): dhc1delta (deletion, microscopy) PMID:15654021; dhc1delta (deletion, microscopy) PMID:30649994
- hhp2 (serine/threonine protein kinase (CK1 family) Hhp2): hhp2-K41R (amino_acid_mutation, Not assayed or wild type, microscopy) PMID:20383139
- mug27 (protein kinase Mug27/Slk1): mug27delta (deletion, microscopy) PMID:18562696
- npg1 (GTPase regulator): npg1deltaCHD (partial_amino_acid_deletion, Not assayed or wild type, microscopy) PMID:25146394; npg1(1-857) (partial_amino_acid_deletion, Not assayed or wild type, microscopy) PMID:25146394
- spo12 (Spo12 family nuclear protein): spo12delta (deletion, microscopy) PMID:17032733
- taz1 (telomere length regulator): taz1delta (deletion, microscopy) PMID:15654021

Further genes annotated to more specific terms (34):
- cam1 (calmodulin)
- spo3 (sporulation protein Spo3)
- cdc16 (two-component GAP Cdc16)
- spo2 (protein Spo2)
- dam1 (DASH complex subunit Dam1)
- spo15 (mitotic and meiotic spindle pole body protein, gamma tubulin complex linker-related Spo15)
- bub1 (protein kinase Bub1)
- ssm4 (dynactin microtubule-binding subunit, p150-Glued Ssm4)
- dma1 (mitotic spindle checkpoint ubiquitin ligase Dma1)
- dlc1 (dynein light chain Dlc1)
- num1 (dynein-anchoring factor Num1)
- par1 (serine/threonine protein phosphatase PP2A regulatory subunit B-56 Par1)
- ypt2 (GTPase Ypt2)
- nup132 (nucleoporin, WD repeat Nup132)
- plo1 (Polo kinase Plo1)
- mph1 (dual-specificity protein kinase Mph1)
- rec10 (meiotic recombination protein Rec10)
- rec12 (DNA topoisomerase type II (DSB-forming) Rec12/Spo11)
- hhp1 (serine/threonine protein kinase (CK1 family) Hhp1)
- iss10 (protein Iss10)
- spo13 (protein Spo13)
- mcp6 (horsetail movement protein Hrs1/Mcp6)
- spo14 (GDP/GTP exchange factor Spo14)
- tip1 (CLIP170 family protein Tip1)
- spo7 (ArfGEF Spo7)
- sad1 (protein Sad1)
- rec8 (meiotic cohesin complex kleisin subunit Rec8)
- pcp1 (gamma tubulin complex linker, pericentrin/kendrin Pcp1)
- cut12 (protein Cut12)
- sme2 (ncRNA)
- spg1 (GTPase Spg1)
- mek1 (meiosis-specific serine/threonine protein kinase)
- bqt2 (bouquet formation protein Bqt2)
- alp14 (microtubule polymerase alp14)
